Organism: Homo sapiens
Source: Gene Ontology annotations
Aspect: molecular function
Evidence codes: IDA direct assay

Genes annotated directly (1):
- SRPX2 (sushi repeat containing protein X-linked 2): enables, IDA PMID:22242148

GO term: hepatocyte growth factor binding
Binding to a hepatocyte growth factor.
Identifier: GO:0036458
Synonyms: HGF binding
Parent terms: is a growth factor binding
